GO term: protein tyrosine kinase activator activity
Species: Drosophila melanogaster
Database: Gene Ontology annotations
Description: Increases the activity of a protein tyrosine kinase, an enzyme which phosphorylates a tyrosyl phenolic group on a protein.
Identifier: GO:0030296
Parent terms: is a protein kinase activator activity
Child terms with annotated genes: transmembrane receptor protein tyrosine kinase activator activity (5)
Aspect: molecular function
Evidence codes: IDA direct assay; NAS non-traceable author statement

Genes annotated directly (2):
- ASPP (Ankyrin-repeat, SH3-domain, and Proline-rich-region containing Protein): enables, IDA PMID:18061561
- Cdc37 (Cell division cycle 37): enables, NAS PMID:8020093

Further genes annotated to more specific terms (5):
CG1791 CG31832 CG41520 CG9593 jeb
